Organism: Caenorhabditis elegans
Source: Alliance of Genome Resources disease annotations
Evidence codes: IEA electronic annotation

Associated genes (1):
- C06C3.3 (Doublecortin domain-containing protein): implicated via orthology, IEA based on DCDC2 (Hsa)

Further genes annotated to more specific terms (14):
gnrr-1, daf-12, pgp-1, pgp-12, pgp-5, pgp-3, pgp-14, pgp-2, pgp-7, pgp-6, pgp-9, nhr-48, pgp-8, pgp-4

Disease: sclerosing cholangitis
Chronic inflammatory disease of the BILIARY TRACT. It is characterized by fibrosis and hardening of the intrahepatic and extrahepatic biliary ductal systems leading to bile duct strictures, CHOLESTASIS, and eventual BILIARY CIRRHOSIS.
Identifier: DOID:14268
Synonyms: fibrosing cholangitis; ISOLATED NEONATAL SCLEROSING CHOLANGITIS; Sclerosing Cholangiitides; Sclerosing Cholangiitis; Sclerosing Cholangitides
Parent terms: is a cholangitis
Child terms with annotated genes: primary sclerosing cholangitis (14)
